Organism: Arabidopsis thaliana
Source: Gene Ontology annotations
Aspect: biological process
Evidence codes: IBA biological aspect of ancestor; IEP expression pattern; IGI genetic interaction; IMP mutant phenotype

Genes annotated directly (9):
- AT3G54500 (agglutinin-like protein): acts upstream of or within, IGI with AT5G64170 PMID:25012192
- AT5G64170 (dentin sialophosphoprotein-like protein): acts upstream of or within, IGI with AT3G54500 PMID:25012192
- BZO2H3 (bZIP transcription factor family protein): acts upstream of or within, IMP PMID:30078562
- COP1 (Transducin/WD40 repeat-like superfamily protein): acts upstream of or within, IMP PMID:21395889
- ELF3 (hydroxyproline-rich glycoprotein family protein): acts upstream of or within, IMP PMID:20133619 | involved in, IBA
- ELF4 (EARLY FLOWERING-like protein (DUF1313)): involved in, IMP PMID:17384164; IBA
- PHYB (phytochrome B): acts upstream of or within, IMP PMID:12177480
- SIC (hydroxyproline-rich glycoprotein family protein): acts upstream of or within, IEP PMID:27624757; IMP PMID:27624757
- UVR8 (Regulator of chromosome condensation (RCC1) family protein): acts upstream of or within, IMP PMID:21395889

Genes annotated directly: involved in, IBA (4):
ELF4-L1, ELF4-L2, ELF4-L3, ELF4-L4

Further genes annotated to more specific terms (9):
LCL1 UVR3 CRY1 AT5G52660 CRY2 ZTL RVE8 ATAN11 LWD2

GO term: entrainment of circadian clock
The synchronization of a circadian rhythm to environmental time cues such as light.
Identifier: GO:0009649
Parent terms: is a response to external stimulus; is a regulation of circadian rhythm
Child terms with annotated genes: entrainment of circadian clock by photoperiod (9)
